Organism: Homo sapiens
Source: miEAA, miRTarBase mature

microRNAs (15):
- hsa-miR-6733-3p
- hsa-miR-1299
- hsa-miR-124-3p
- hsa-miR-935
- hsa-miR-409-5p
- hsa-miR-4795-3p
- hsa-miR-6124
- hsa-miR-23a-3p
- hsa-miR-1231
- hsa-miR-875-3p
- hsa-miR-3148
- hsa-miR-1914-5p
- hsa-miR-151a-5p
- hsa-miR-139-5p
- hsa-miR-6128

microRNA set: CCT5
